# FOXC1 (forkhead box C1)

Organism: Homo sapiens
Source: ChEA3 tissue library, ovary
Content: genes co-expressed with the factor in samples of this tissue

Co-expressed genes (300):
AC254788.1, CITED4, FTH1, C1orf122, KRT10, TINAGL1, RP11-163E9.1, SLX1A, FAM25A, SAP30, SMOX, MNX1, LOC440461, LORICRIN, NDUFS6, POLR2E, PLAAT3, BCAR1P1, RP11-309L24.4, PIP5KL1, TUBA4A, SLC2A4RG, FDX2, FAM229A, GLRX2,
MT-CO3, EMC6, PCSK1N, IMP3, HCCS, ZGLP1, PPP1R35, FOXE1, EMD, SLC7A5, TIMM13, GPX4, PERP, TBCA, MZT2B, CEMP1, AMD1P3, PRTN3, CTD-2510F5.6, SAC3D1, SLC22A14, RPL38P4, SOX15, RPL23AP1, HES4,
HCN2, GMDS, AC005559.3, SERTAD4, RP11-134G8.6, KRTDAP, HR, LYPLA2, TMEM238, GAL3ST1, AMH, PEX39, AC007325.2, RCCD1, C11orf86, PRODH, PADI1, METTL23, MED10, PROSER2, SDR39U1, TFAP2C, CHMP4B, NPM1P47, RAP2CP1,
TGFBR3L, STRA13, SF3B5, AC009502.1, TRIM74, MT-CO2, AMIGO2, FN3KRP, PGP, SFN, ICAM5, FOXF2, WNT7B, SEC61G, RPS6P7, PAQR6, BBC3, POC1A, SHB, RP3-399J4.2, SYCE1L, TWIST2, CISD3, KLHDC7A, KRT81,
STK32C, SMDT1, RP11-563H6.1, REEP4, PIM3, TSR3, RPS7P3, RP11-404P21.9, ASPHD1, PRSS57, OSR2, SNX24, HEY1, CYP46A4P, RP1-22N22.1, RBFA, CLDN2, STK33P1, ICAM3, RNASEK, MICE, TATDN2, ARL8A, MTCP1, NDUFAF8,
KATNA1, XAGE2, VKORC1, NEURL1, RP11-5A19.5, ZNF488, CRYM, PKP3, SPIN4, MRPS24, HESX1, CAMK2N2, TSPO, BEX5, PPDPFL, RP11-692M12.5, ATP5F1AP1, RYBP, RP11-497K15.1, ATP5MG, RP11-686D22.3, TINCR, TLX3, SNAI1P1, COPS9,
MAGOH, CKS1B, CAPN12, GSTA8P, SPAG7, PPP1R14B, SIRT7, RPL32P9, HROB, LSM7, CDKN2D, IFRD1, AC007325.4, GAL, AC004556.1, WDR54, RP11-366M4.19, CCT4P2, AC079150.2, MYDGF, SNRPF, SLIRP, SF3A2, CETN3, SPATA24,
TPRKB, PFDN2, SLC38A9, CORO6, DDT, CLIC2, AC092570.3, RP11-266L9.4, LRRC26, MRPS25, RPS23P8, SC22CB-1E7.1, ZRSR2, RP11-192H23.4, RP11-350O14.18, TOMM6, FARSA, ADAT3, TMEM256, ADM5, TRMT112, RPS4XP16, MEX3D, CTD-2139B15.1, XX-FW81066F1.2,
FAAHP1, TLE6, MSH5-SAPCD1, SEMA3B, KGD4, HES1, PITX1, MT-ND3, BHLHA9, CLEC4E, ASF1B, ATP5MC1, BRSK2, RP5-937E21.8, RP11-447L10.1, RP11-235D19.2, GOLGA2P4, RPL10P3, RP11-356M20.1, PYCR1, AL513523.1, AL513523.2, CDC34, AL022344.2, CYP4F30P,
CTD-2124B8.2, IGFBP6, TCF15, LIF, TZMP1, NRBF2P3, VSIG8, HEXIM2, ATP5MC1P6, FRG2MP, SLC3A2, CATSPER1, NSUN5P2, ZMAT2, KCNJ16, FUNDC2P4, AP000563.2, AC004062.2, MED19, F8A3, RPL32P34, UBL5P4, AC006499.1, BHLHE23, PGAM1P13,
CHCHD4, KIFC3, RP11-433C9.3, HMCES, CTD-2562G15.2, RP11-326L9.2, RPL10AP2, MRPL27, CCM2L, RP11-328L11.1, NPM3, DNTTIP1, CTC-320C6.1, WASF1P1, COMTD1, RP11-691N7.6, RP11-520P18.1, RNF167, RNASEH2C, POP7, TUBBP9, RBCK1, BRK1, C8orf58, ARL5AP4,
BAG1, CTD-2535P7.1, UBALD2, RALY, BARX2, RPL34P6, NDUFB11, HNRNPH3, CISD1, VDAC1P3, RP11-543B16.2, RP11-356M20.2, MTCO3P8, SPATA33, TBCE, ARHGEF26, DEFB132, RP11-69H7.4, MALSU1, NSUN5, GALR2, DSTN, DPM1, NKX2-5, SLCO4A1
